Piwil1
Mus musculus, miEAA, miRTarBase mature

microRNAs (2):
- mmu-miR-298-5p
- mmu-miR-503-5p
